Cd14-positive, cd16-positive monocyte
Homo sapiens, miEAA, Published cell specific mature

microRNAs (3):
hsa-miR-1244, hsa-miR-19a-3p, hsa-miR-4426
